RNA splicing, via transesterification reactions
Danio rerio, Gene Ontology annotations

Splicing of RNA via a series of two transesterification reactions.

Identifier: GO:0000375
Parent terms: is a RNA splicing
Child terms with annotated genes: RNA splicing, via transesterification reactions with bulged adenosine as nucleophile (126)
Aspect: biological process
Evidence codes: ISS sequence or structural similarity

Genes annotated directly (1):
- dbr1 (debranching RNA lariats 1): involved in, ISS

Further genes annotated to more specific terms (125):
aqr bcas2 bud13 bud31 cactin casc3 cdc5l celf1 celf2 celf3a celf3b celf4 cfap410 cirbpb clasrp coil crnkl1 cwc15 cwc22 cwf19l1 cwf19l2 ddx17 ddx23 ddx39aa ddx39b
ddx41 ddx46 ddx5 dhx32b dhx40 dhx8 eif4a3 gcfc2 gemin2 gemin6 gemin7 gpkow hnrnpa3 hnrnpua hnrnpub hnrnpul1l ilf3b khdc4 lsm3 lsm6 lsm7 lsm8 luc7l mettl14 mettl16
ncbp2 nova2 paxbp1 phf5a prmt7 prpf18 prpf31 prpf38a prpf38b prpf39 prpf4ba prpf6 prpf8 puf60a puf60b qki2 qkia rbm10 rbm17 rbm22 rbm48 rbm5 rbm6 rbm8a rbmx
rbmx2 rnpc3 rnps1 rsrc1 rsrp1 sart3 scaf11 scnm1 sde2 sf1 sf3a1 sf3b1 sf3b3 sf3b4 sfswap si:ch211-107m4.1 si:ch211-114c17.1 si:ch211-220i18.4 si:dkey-86e18.1 si:dkeyp-104f11.2 slu7 smn1 smu1a smu1b snrnp200
snrnp35 snrpa1 snrpb2 snrpc snrpd2 snrpe snrpg srpk2 srpk3 srrm4 syf2 tfip11 trnau1apa trnau1apb tssc4 u2af2a ubl5 usp4 wbp4 wdr83 yju2 yju2b zcrb1 zgc:103692 zrsr2
